# impaired branching involved in trachea morphogenesis

Organism: Mus musculus
Source: Mouse Genome Informatics, Mammalian Phenotype annotations of single-gene genotypes

partial or complete failure of the process in which the two main branches of the trachea is generated and organized

Genes whose perturbation gives this phenotype (3):
- Rdh10 (retinol dehydrogenase 10 (all-trans)): Rdh10<trex>/Rdh10<trex> PMID:17473173
- Fgfr2 (fibroblast growth factor receptor 2): Fgfr2<tm1.1Dsn>/Fgfr2<tm1.1Dsn> PMID:10631169
- Npas3 (neuronal PAS domain protein 3): Npas3<tm1Mesu>/Npas3<tm1Mesu> PMID:19581591

Identifier: MP:0011026
Parent terms: is a abnormal branching involved in trachea morphogenesis
